Organism: Gallus gallus
Source: Gene Ontology annotations
Aspect: biological process
Evidence codes: IEA electronic annotation

Genes annotated directly: involved in, IEA (5):
C9orf72, EVL, FCHSD1, FCHSD2, PFN2

Further genes annotated to more specific terms (145):
- VILL (villin like)
- FERMT2 (fermitin family member 2)
- ARFIP2 (ADP ribosylation factor interacting protein 2)
- ABL1 (ABL proto-oncogene 1, non-receptor tyrosine kinase)
- WHAMM (WAS protein homolog associated with actin, golgi membranes and microtubules)
- DLC1 (DLC1 Rho GTPase activating protein)
- RLTPR (RGD motif, leucine rich repeats, tropomodulin domain and proline-rich containing)
- ARPC5L (actin related protein 2/3 complex subunit 5 like)
- BAIAP2 (BAI1 associated protein 2)
- CYFIP1 (cytoplasmic FMR1 interacting protein 1)
- CRACD (capping protein inhibiting regulator of actin dynamics)
- BAG4 (BAG cochaperone 4)
- TGFBR2 (transforming growth factor beta receptor 2)
- WASF3L (WASP family member 3 like)
- ARFIP1 (ADP ribosylation factor interacting protein 1)
- ARHGEF18 (Rho guanine nucleotide exchange factor 18)
- C15orf62 (C15orf62 homolog)
- SCIN (scinderin)
- SPTBN2 (spectrin beta, non-erythrocytic 2)
- KANK4 (KN motif and ankyrin repeat domains 4)
- FHOD1 (formin homology 2 domain containing 1)
- RHPN2 (rhophilin Rho GTPase binding protein 2)
- ABITRAM (actin binding transcription modulator)
- RAB40B (RAB40B, member RAS oncogene family)
- ARF6 (ADP ribosylation factor 6)
- TWF1 (twinfilin actin binding protein 1)
- PTK2B (protein tyrosine kinase 2 beta)
- VASP (vasodilator-stimulated phosphoprotein)
- SPTB (spectrin beta, erythrocytic)
- CYRIA (CYFIP related Rac1 interactor A)
- LOC107056280 (drebrin-like)
- PLEK (pleckstrin)
- WASF2 (WAS protein family member 2)
- SYNPO2L (synaptopodin 2 like)
- APOA1 (apolipoprotein AI)
- VIL1 (villin 1)
- PPM1F (protein phosphatase, Mg2+/Mn2+ dependent 1F)
- HAX1 (HCLS1 associated protein X-1)
- RHOC (ras homolog family member C)
- GPR65 (G protein-coupled receptor 65)
- SWAP70 (switching B cell complex subunit SWAP70)
- SYNPO (synaptopodin)
- NF2 (neurofibromin 2)
- LIMA1 (LIM domain and actin binding 1)
- NRP1 (neuropilin 1)
- ARFGEF1 (ADP ribosylation factor guanine nucleotide exchange factor 1)
- PLEKHH2 (pleckstrin homology, MyTH4 and FERM domain containing H2)
- LMOD1 (leiomodin 1)
- WASHC5 (WASH complex subunit 5)
- MYOC (myocilin)
- CTNNA2 (catenin alpha 2)
- SVIL (supervillin)
- FAM49B (family with sequence similarity 49 member B)
- CORO1B (coronin 1B)
- WASF3 (WASP family member 3)
- BAIAP2L1 (BAI1 associated protein 2 like 1)
- CYFIP2 (cytoplasmic FMR1 interacting protein 2)
- CDC42EP2 (CDC42 effector protein 2)
- FLII (FLII, actin remodeling protein)
- NCK1 (NCK adaptor protein 1)
- FHOD3 (formin homology 2 domain containing 3)
- DBN1 (drebrin 1)
- RGCC (regulator of cell cycle)
- CDC42EP4 (CDC42 effector protein 4)
- AP1AR (adaptor related protein complex 1 associated regulatory protein)
- PICK1 (protein interacting with PRKCA 1)
- SLIT2 (slit guidance ligand 2)
- TMOD3 (tropomodulin 3)
- LATS1 (large tumor suppressor kinase 1)
- PAK2 (p21 (RAC1) activated kinase 2)
- DBNL (drebrin like)
- INPP5K (inositol polyphosphate-5-phosphatase K)
- TESK1 (testis associated actin remodelling kinase 1)
- TMOD1 (tropomodulin 1)
- SERPINF2 (serpin family F member 2)
- TMOD4 (tropomodulin 4)
- CARMIL1 (capping protein regulator and myosin 1 linker 1)
- ARHGAP6 (Rho GTPase activating protein 6)
- CAPZB (capping actin protein of muscle Z-line beta subunit)
- FER (fer (fps/fes related) tyrosine kinase)
- MTPN (myotrophin)
- CAPG (capping actin protein, gelsolin like)
- ROCK2 (Rho associated coiled-coil containing protein kinase 2)
- PDXP (pyridoxal phosphatase)
- ARHGAP18 (Rho GTPase activating protein 18)
- ITGB1BP1 (integrin subunit beta 1 binding protein 1)
- TMOD2 (tropomodulin 2)
- ASAP3 (ArfGAP with SH3 domain, ankyrin repeat and PH domain 3)
- KANK3 (KN motif and ankyrin repeat domains 3)
- ACTN2 (actinin alpha 2)
- ADD1 (adducin 1)
- TGFB3 (transforming growth factor beta 3)
- RAPGEF3 (Rap guanine nucleotide exchange factor 3)
- NCKAP1 (NCK associated protein 1)
- WDR63 (WD repeat domain 63)
- SH3BP1 (SH3 domain binding protein 1)
- HSPB1 (heat shock protein family B (small) member 1)
- CCDC88A (coiled-coil domain containing 88A)
- SSH3 (slingshot protein phosphatase 3)
- SH3PXD2B (SH3 and PX domains 2B)
- ARPC5 (actin related protein 2/3 complex subunit 5)
- LMOD2 (leiomodin 2)
- SPTBN1 (spectrin beta, non-erythrocytic 1)
- RHPN1 (rhophilin Rho GTPase binding protein 1)
- CAPZA2 (capping actin protein of muscle Z-line alpha subunit 2)
- SYNPO2 (synaptopodin 2)
- GMFB (glia maturation factor beta)
- CGNL1 (cingulin like 1)
- PAK1 (p21 (RAC1) activated kinase 1)
- GBA2 (glucosylceramidase beta 2)
- CDC42 (cell division cycle 42)
- EPHA1 (EPH receptor A1)
- PFN3 (profilin 3)
- ARHGEF10L (Rho guanine nucleotide exchange factor 10 like)
- HIP1R (huntingtin interacting protein 1 related)
- A0A8V1AFM6
- PARK2 (parkin RBR E3 ubiquitin protein ligase)
- SSH2 (slingshot protein phosphatase 2)
- ARHGAP28 (Rho GTPase activating protein 28)
- CDC42EP1 (CDC42 effector protein 1)
- SSH1 (slingshot homolog 1 (Drosophila))
- KANK1 (KN motif and ankyrin repeat domains 1)
- LIMK1 (LIM domain kinase 1)
- HCLS1 (hematopoietic cell-specific Lyn substrate 1)
- CTTN (cortactin)
- PRKCE (protein kinase C epsilon)
- RAC1 (ras-related C3 botulinum toxin substrate 1 (rho family, small GTP binding protein Rac1))
- LMOD3 (leiomodin 3)
- PIK3R1 (phosphoinositide-3-kinase regulatory subunit 1)
- TWF2 (twinfilin actin binding protein 2)
- CAPZA3 (capping actin protein of muscle Z-line alpha subunit 3)
- A0A8V1AH72
- ADD3 (adducin 3 (gamma))
- PAK3 (p21 (RAC1) activated kinase 3)
- ADD2 (adducin 2)
- BAIAP2L2 (BAI1 associated protein 2 like 2)
- GSN (gelsolin)
- NCKAP1L (NCK associated protein 1 like)
- TENM1 (teneurin transmembrane protein 1)
- PPM1E (protein phosphatase, Mg2+/Mn2+ dependent 1E)
- PHLDB2 (pleckstrin homology like domain family B member 2)
- CAPZA1 (capping actin protein of muscle Z-line alpha subunit 1)
- LOC419677 (protein FAM49A-like)
- CDC42EP3 (CDC42 effector protein 3)
- ARHGEF10 (Rho guanine nucleotide exchange factor 10)

GO term: regulation of actin filament organization
Any process that modulates the frequency, rate or extent of actin filament organization.
Identifier: GO:0110053
Parent terms: is a regulation of actin cytoskeleton organization; is a regulation of supramolecular fiber organization
Regulates: regulates actin filament organization
Child terms with annotated genes: regulation of actin polymerization or depolymerization (89); regulation of actin filament bundle assembly (55); regulation of actin nucleation (22)
